Organism: Homo sapiens
Source: Harmonizome dataset GO Biological Process Annotations 2023
Set type: biological process
Association: gene-biological process associations from curated gene annotations
Measurement: association by literature curation

Genes (81):
ALMS1, ARHGEF9, ATG3, ATG5, C10orf90, C9orf72, CDKL1, CDKL5, CEP295, CEP295NL, CEP76, CPAP, CYLD, DCDC2, DYNC2LI1, DYNLT2B, EFNB1, EPHB2, EVI5, EZR, FUZ, GSN, HCK, IFT140, IFT20,
IFT88, INTU, KIF9, MAPK15, MCIDAS, MSN, MTMR3, NF2, NPM1, ODAD3, ODF1, PDCD6IP, PIKFYVE, PLK2, RAB1B, RAB5A, RABEP2, RABGAP1, RDX, RNF186, RNF4, SDCCAG8, SENP6, SGSM3, SPICE1,
STAM, STIL, STX18, TBC1D1, TBC1D10A, TBC1D10B, TBC1D10C, TBC1D12, TBC1D13, TBC1D14, TBC1D15, TBC1D16, TBC1D17, TBC1D19, TBC1D2, TBC1D20, TBC1D21, TBC1D22A, TBC1D22B, TBC1D24, TBC1D2B, TBC1D3F, TBC1D5, TBC1D8, TBC1D9B,
TRAPPC12, TSG101, UBQLN2, USP6NL, VPS11, WDPCP

Gene set: regulation of organelle assembly
Any process that modulates the frequency, rate or extent of organelle assembly. (Gene Ontology, GO_1902115)
Link: http://amigo.geneontology.org/amigo/term/GO_1902115
